Set: Human astrovirus 2 putative serine protease
Species: Homo sapiens
Database: Enrichr library Virus-Host PPI P-HIPSTer 2020
Set type: human proteins that interact, or are predicted to interact, with a virus or viral protein
Resource: http://phipster.org/

Genes (17):
- YWHAB (tyrosine 3-monooxygenase/tryptophan 5-monooxygenase activation protein beta)
- YWHAH (tyrosine 3-monooxygenase/tryptophan 5-monooxygenase activation protein eta)
- CTNNB1 (catenin beta 1)
- SRC (SRC proto-oncogene, non-receptor tyrosine kinase)
- APP (amyloid beta precursor protein)
- ATM (ATM serine/threonine kinase)
- SFN (stratifin)
- STAT1 (signal transducer and activator of transcription 1)
- BRCA1 (BRCA1 DNA repair associated)
- STAT3 (signal transducer and activator of transcription 3)
- YWHAE (tyrosine 3-monooxygenase/tryptophan 5-monooxygenase activation protein epsilon)
- GRB2 (growth factor receptor bound protein 2)
- YWHAQ (tyrosine 3-monooxygenase/tryptophan 5-monooxygenase activation protein theta)
- YWHAG (tyrosine 3-monooxygenase/tryptophan 5-monooxygenase activation protein gamma)
- VHL (von Hippel-Lindau tumor suppressor)
- YWHAZ (tyrosine 3-monooxygenase/tryptophan 5-monooxygenase activation protein zeta)
- BAG3 (BAG cochaperone 3)
